Compound: Perfluorooctanesulfonamide
Species: Homo sapiens
Database: DSigDB
Evidence: PubChem bioassay activity

Targets (4):
- AR (androgen receptor): AR Potency (uM) 40.8562 uM; Potency 68.5896 uM
- HSPB1 (heat shock protein family B (small) member 1): Ratio Potency (uM) 48.9662 uM
- NFE2L2 (NFE2 like bZIP transcription factor 2): Potency 68.5896 uM
- ESR1 (estrogen receptor 1): Potency 43.6412 uM; Ratio Potency (uM) 50.8943 uM
